# PIGN

Organism: Homo sapiens
Source: Harmonizome dataset Pathway Commons Protein-Protein Interactions
Set type: interacting protein
Association: protein-protein associations from low-throughput or high-throughput protein-protein interaction data
Measurement: association by data aggregation

phosphatidylinositol glycan anchor biosynthesis, class N. This gene encodes a protein that is involved in glycosylphosphatidylinositol (GPI)-anchor biosynthesis. The GPI-anchor is a glycolipid found on many blood cells and serves to anchor proteins to the cell surface. This protein is expressed in the endoplasmic reticulum and transfers phosphoethanolamine (EtNP) to the first mannose of the GPI anchor. Two alternatively spliced variants, which encode an identical isoform, have been reported. [provided by RefSeq, Jul 2008] (NCBI Entrez Gene Database, 23556)

Genes (31):
ABCC1, ANKHD1, CCDC47, CDIPT, CLPTM1, CLPTM1L, DDOST, ELAVL1, FARSA, FASTKD5, FJX1, GOLT1B, HM13, HNF4A, IRAK1, LPGAT1, MBOAT7, NPC1, SCAMP3, SEL1L, SPNS1, STT3A, STT3B, SURF4, TM9SF2,
TM9SF3, TMCO1, UBC, UNC93B1, YIPF3, YIPF5

Link: http://www.ncbi.nlm.nih.gov/gene/23556
